Pathway: D-myo-inositol-5-phosphate metabolism
Species: Homo sapiens
Database: Biocyc, Enrichment Map gene sets
Identifier: PWY-6367

Genes (19):
MTMR14, MTMR3, PIP4K2A, PIP4K2C, PIP4P1, PIP4P2, PLCB1, PLCB2, PLCB3, PLCB4, PLCD1, PLCD3, PLCD4, PLCE1, PLCG1, PLCG2, PLCH1, PLCH2, PLCZ1
